GO term: regulation of cardiac muscle hypertrophy
Species: Canis lupus familiaris
Database: Gene Ontology annotations
Description: Any process that modulates the rate, frequency or extent of the enlargement or overgrowth of all or part of the heart due to an increase in size (not length) of individual cardiac muscle fibers, without cell division.
Identifier: GO:0010611
Parent terms: is a regulation of muscle hypertrophy; is a regulation of muscle adaptation
Regulates: regulates cardiac muscle hypertrophy
Child terms with annotated genes: positive regulation of cardiac muscle hypertrophy (8); negative regulation of cardiac muscle hypertrophy (11); regulation of cardiac muscle hypertrophy in response to stress (3)
Aspect: biological process
Evidence codes: IEA electronic annotation

Genes annotated directly (2):
- BMP10 (bone morphogenetic protein 10): involved in, IEA
- LMCD1 (LIM and cysteine rich domains 1): involved in, IEA

Further genes annotated to more specific terms (17):
ADRA1A ADRA1B ATP2B4 CAV3 EDN1 GATA5 GSK3A HAND2 LMNA MEF2A MTPN NOTCH1 P2RX4 RGS2 SLC9A1 SMAD4 TNFRSF1B
